Gene list: KEGG_TYPE_I_DIABETES_MELLITUS
Species: Homo sapiens
Database: MSigDB 2026.2.Hs, KEGG legacy pathways
Description: Type I diabetes mellitus. Type I diabetes mellitus is a disease that results from autoimmune destruction of the insulin-producing beta-cells. Certain beta-cell proteins act as autoantigens after being processed by antigen-presenting cell (APC), such as macrophages and dendritic cells, and presented in a complex with MHC-II molecules on the surface of the APC. Then immunogenic signals from APC activate CD4+ T cells, predominantly of the Th1 subset. Antigen-activated Th1 cells produce IL-2 and IFNgamma. They activate macrophages and cytotoxic CD8+ T cells, and these effector cells may kill islet beta-cells by one or both of two types of mechanisms: (1) direct interactions of antigen-specific cytotoxic T cells with a beta-cell autoantigen-MHC-I complex on the beta-cell, and (2) non-specific inflammatory mediators, such as free radicals/oxidants and cytokines (IL-1, TNFalpha, TNFbeta, IFNgamma). Type I diabetes is a polygenic disease. One of the principle determining genetic factors in diabetes incidence is the inheritance of mutant MHC-II alleles. Another plausible candidate gene is the insulin gene.
Exact source: hsa04940

Members (43):
- CD28 (CD28 molecule)
- CD80 (CD80 molecule)
- CD86 (CD86 molecule)
- CPE (carboxypeptidase E)
- FAS (Fas cell surface death receptor)
- FASLG (Fas ligand)
- GAD1 (glutamate decarboxylase 1)
- GAD2 (glutamate decarboxylase 2)
- GZMB (granzyme B)
- HLA-A (major histocompatibility complex, class I, A)
- HLA-B (major histocompatibility complex, class I, B)
- HLA-C (major histocompatibility complex, class I, C)
- HLA-DMA (major histocompatibility complex, class II, DM alpha)
- HLA-DMB (major histocompatibility complex, class II, DM beta)
- HLA-DOA (major histocompatibility complex, class II, DO alpha)
- HLA-DOB (major histocompatibility complex, class II, DO beta)
- HLA-DPA1 (major histocompatibility complex, class II, DP alpha 1)
- HLA-DPB1 (major histocompatibility complex, class II, DP beta 1)
- HLA-DQA1 (major histocompatibility complex, class II, DQ alpha 1)
- HLA-DQA2 (major histocompatibility complex, class II, DQ alpha 2)
- HLA-DQB1 (major histocompatibility complex, class II, DQ beta 1)
- HLA-DRA (major histocompatibility complex, class II, DR alpha)
- HLA-DRB1 (major histocompatibility complex, class II, DR beta 1)
- HLA-DRB3 (major histocompatibility complex, class II, DR beta 3)
- HLA-DRB4 (major histocompatibility complex, class II, DR beta 4)
- HLA-DRB5 (major histocompatibility complex, class II, DR beta 5)
- HLA-E (major histocompatibility complex, class I, E)
- HLA-F (major histocompatibility complex, class I, F)
- HLA-G (major histocompatibility complex, class I, G)
- HSPD1 (heat shock protein family D (Hsp60) member 1)
- ICA1 (islet cell autoantigen 1)
- IFNG (interferon gamma)
- IL12A (interleukin 12A)
- IL12B (interleukin 12B)
- IL1A (interleukin 1 alpha)
- IL1B (interleukin 1 beta)
- IL2 (interleukin 2)
- INS (insulin)
- LTA (lymphotoxin alpha)
- PRF1 (perforin 1)
- PTPRN (protein tyrosine phosphatase receptor type N)
- PTPRN2 (protein tyrosine phosphatase receptor type N2)
- TNF (tumor necrosis factor)
